microtubule cytoskeleton
Homo sapiens, Harmonizome dataset GO Cellular Component Annotations 2015

The part of the cytoskeleton (the internal framework of a cell) composed of microtubules and associated proteins. (Gene Ontology, GO_0015630)

Link: http://amigo.geneontology.org/amigo/term/GO:0015630
Set type: cellular component

Genes (126):
KIF18A APC2 MAP4 SPTAN1 FER F11R MAP7D2 HOXC8 CKAP5 MAP7 KIF3B ESRRA TBCA CCSER2 PRKCI POLR1F ID3 MAST2 MARK1 FES CRYAB SPRY2 GAS2L3 CCNB2 VPS41
CEP57 AKT1 RASSF1 KATNB1 CENPE PCIF1 CEP131 PMS2 TIMELESS SPAG16 TAF1A KNSTRN MCM2 PRC1 RUSC1 MAPK3 NUCB1 USP44 NDRG1 AURKA ZNF263 S100A14 PKNOX2 IFT20 ATXN7
WAPL MYCBP2 ZNF415 CLIP1 TUBG2 ID2 STRBP CLIC4 GAPDH RELL1 SP4 CDC7 TBCB GTF2F2 IQCB1 TUBGCP4 TPX2 MFN2 BMERB1 TEX35 CHP1 CKAP2 IQGAP1 THAP6 MARK4
VAPA KIF3A POLR2C SPAST DST KIF2C KICS2 SKA1 KARS1 CDK16 MAPRE2 SRA1 KIFAP3 SHMT2 LYST CDC42EP4 SLAIN2 PPP2CA ALKBH2 CDC42EP2 TACC2 SEPTIN7 KIF2B SPAG1 KLK6
AXIN2 SEPTIN12 ZBTB18 MYSM1 MID1IP1 NUAK1 ALKBH8 RBM39 DGCR8 OFD1 ENKD1 IFT43 FEZ1 NUDCD2 PPP1R42 MAPK1 WDR11 SPATA7 PSRC1 TACC1 SPAG6 PLK1 PPP2R1A CCNA1 TTLL3
CENPV
